mitotic actomyosin contractile ring, proximal layer
Candida dubliniensis CD36, Gene Ontology annotations

The region of the mitotic actomyosin ring adjacent to the plasma membrane where membrane bound scaffolds are located.

Identifier: GO:0120104
Synonyms: actomyosin contractile ring, proximal layer
Parent terms: is a cellular anatomical structure; part of mitotic actomyosin contractile ring
Aspect: cellular component
Evidence codes: IEA electronic annotation

Genes annotated directly: located in, IEA (9):
- ACT1 (actin)
- BNI1 (formin)
- CDC10 (septin)
- CDC12 (septin)
- CDC3 (septin)
- HOF1 (formin-binding protein)
- IQG1 (Iqg1p)
- MYO1 (myosin 1)
- RGD1 (Rgd1p)
